PMC9052922-2020 267096 NAPOLI TABS7 SUPPL.xlsx-EnrichR PT-SYK Druginhibition 283 GSE43510 SYK
Homo sapiens, Enrichr library Rummagene kinases

Study: PMC9052922, GSE43510
Set type: gene sets mined from supplementary tables of open-access papers
Resource: https://rummagene.com/

Genes (11):
- UBE2J1 (ubiquitin conjugating enzyme E2 J1)
- MCTP2 (multiple C2 and transmembrane domain containing 2)
- RNGTT (RNA guanylyltransferase and 5'-phosphatase)
- MSI2 (musashi RNA binding protein 2)
- CDCA7L (cell division cycle associated 7 like)
- NCAPG (non-SMC condensin I complex subunit G)
- SYK (spleen associated tyrosine kinase)
- LYPLAL1 (lysophospholipase like 1)
- FANCD2 (FA complementation group D2)
- COX15 (cytochrome c oxidase assembly factor COX15)
- CEP350 (centrosomal protein 350)
